Organism: Rattus norvegicus
Source: miEAA, GO Annotations indirect mature

microRNAs (1):
- rno-miR-139-5p

microRNA set: reelin-mediated signaling pathway (GO:0038026)
